NKX6-2
Homo sapiens, miEAA, miRTarBase mature

microRNAs (13):
hsa-miR-128-1-5p, hsa-miR-149-3p, hsa-miR-6781-5p, hsa-miR-6883-5p, hsa-miR-6777-5p, hsa-miR-4728-5p, hsa-miR-128-2-5p, hsa-miR-6889-5p, hsa-miR-6785-5p, hsa-miR-6784-5p, hsa-miR-423-5p, hsa-miR-3184-5p, hsa-miR-6825-5p
